Organism: Homo sapiens
Source: Enrichr library Rummagene transcription factors
Set type: gene sets mined from supplementary tables of open-access papers
Resource: https://rummagene.com/

Genes (42):
RPA1, POLE2, CETN2, ERCC1, MNAT1, CUL4A, GTF2H2C_2, POLD4, RFC2, RPA2, CDK7, ERCC5, RAD23B, RFC5, DDB2, LIG1, GTF2H5, GTF2H4, RFC4, RFC3, CUL4B, POLE4, GTF2H1, POLD2, POLE3,
ERCC8, POLE, ERCC3, RAD23A, RFC1, DDB1, GTF2H2C, ERCC4, PCNA, RBX1, POLD1, ERCC2, GTF2H3, RPA3, ERCC6, POLD3, GTF2H2

Gene list: PMC7938533-12885 2021 7978 MOESM1 ESM.docx-0-NER NR1H2
Study: PMC7938533
